# inter-Golgi cisterna vesicle-mediated transport

Organism: Rattus norvegicus
Source: Gene Ontology annotations
Aspect: biological process
Evidence codes: IBA biological aspect of ancestor; ISO sequence orthology

The directed movement of substances from one Golgi cisterna to another, mediated by small transport vesicles.

Genes annotated directly (2):
- Cog5 (component of oligomeric golgi complex 5): acts upstream of or within, ISO
- Gosr1 (golgi SNAP receptor complex member 1): involved in, IBA

Identifier: GO:0048219
Synonyms: inter-Golgi cisterna transport
Parent terms: is a intra-Golgi vesicle-mediated transport
